Plasmodium Cytochrome B (Malaria MT-CYB)
Therapeutic Target Database, literature-reported target

Gene: Malaria MT-CYB
Synonyms: MT-CYB; Cyb
Class: Cytochrome b family
Function: Component of the ubiquinol-cytochrome c reductase complex (complex III or cytochrome b-c1 complex), which is a respiratory chain that generates an electrochemical potential coupled to ATP synthesis.

Drugs by highest clinical status
Investigative: UBIQUINONE-2 (inhibitor); 5-n-undecyl-6-hydroxy-4,7-dioxobenzothiazole (inhibitor); FAMOXADONE (inhibitor); 2-NONYL-4-HYDROXYQUINOLINE N-OXIDE (inhibitor); 5-heptyl-6-hydroxy-1,3-benzothiazole-4,7-dione (inhibitor); B-2-Octylglucoside (inhibitor); B-Octylglucoside (inhibitor)
